MPO Gene-Phenotype Associations
Organism: Mus musculus (genes given as human orthologs)
Source: Harmonizome
observed phenotypes of transgenic mice collected from mouse phenotyping studies

fused kidneys: CYP26A1, DACT1, FOXD1, SPRY1
  a defect in which there is a single malformed organ resulting from partial or complete fusion of the two renal anlage (Mammalian Phenotype Ontology, MP_0003605)
degenerate molars: MSX2, TGFB1
  deterioration or loss over time of the molars (Mammalian Phenotype Ontology, MP_0000127)
truncated ribs: ARL4D, DMRT2, MDFI, MYF6, PPP5C, TTC21B
  ribs that terminate abruptly as if having an end or point cut off (Mammalian Phenotype Ontology, MP_0004677)
entropion: ROR2
xanthoma: APOE, PLVAP
vestigial tail: DVL2, MESP2, NOG, TBXT, WNT3A, WNT5A
  a trace or rudimentary caudal structure, often a short boneless filament; the degenerated remains of any tail structure (Mammalian Phenotype Ontology, MP_0002632)
prognathia: FGFR3, SMG1
  Abnormal prominence of the chin related to increased length of the mandible. (Human Phenotype Ontology, HP_0000303)
distended jejunum: ID2
  an expansion in the volume of the portion of the small intestine that extends from the duodenum to the ileum (Mammalian Phenotype Ontology, MP_0011503)
ectopic nipples: NRG3
  abnormal location of structures normally located on the apex of the mammary gland on the integument surface into which the lactiferous ducts open (Mammalian Phenotype Ontology, MP_0009724)
urethritis: GATA5, GSTK1
bifurcated tail: AXIN1
  the appearance of an abnormal division in the flexible elongated appendage located at the caudal end of the torso in many species (Mammalian Phenotype Ontology, MP_0013175)
brittle teeth: AMELY, DSPP, GJA1, MSX2, SLC4A4, SP6
  fragile and likely to break teeth (Mammalian Phenotype Ontology, MP_0000126)
osteomalacia: ANO6, CYP27B1, FGF23, PHEX, PHOSPHO1
  A bone remodeling disease that has_material_basis_in a vitamin D deficiency which results_in softening located_in bone. (Human Disease Ontology, DOID_10573)
cystolithiasis: AHR, APRT, ATP6V0A4, CHRNA3, OTC, UOX
  caliculi, or a solid concretion or crystal aggregation, found in the urinary bladder; often embedded in a glycoprotein matrix which may also contain some nonglycoproteins when associated with infection (Mammalian Phenotype Ontology, MP_0011625)
epididymal cyst: FGF10, LGR4
  benign growths present in the elongated structure connected to the posterior surface of the testis that transports, stores, and matures spermatozoa between testis and vas deferens (Mammalian Phenotype Ontology, MP_0003595)
elongated neck: IFT122, MBD4
  increased length of the neck (Mammalian Phenotype Ontology, MP_0012720)
xerostomia: TRAF3IP2
  Dryness of the mouth due to salivary gland dysfunction. (Human Phenotype Ontology, HP_0000217)
endophthalmitis: CD36
  A globe disease that is characterized by inflammation of the inside of the eye. (Human Disease Ontology, DOID_4692)
alkalosis: BSND, HIF1AN, SCNN1B, SLC12A1, WNK4
  Depletion of acid or accumulation base in the body fluids. (Human Phenotype Ontology, HP_0001948)
scaly muzzle: DSC1
  muzzle covered with shedding scales or flakes (Mammalian Phenotype Ontology, MP_0000451)
ureter obstruction: ADAMTS1, DYM, PDGFRA, RET, UPK2
true hermaphroditism: CBX2, PORCN, SRY
  The presence of both ovarian and testicular tissues either in the same or in opposite gonads. Affected persons have ambiguous genitalia and may have 46,XX or 46,XY karyotypes or 46,XX/XY mosaicism. (Human Phenotype Ontology, HP_0010459)
liver cirrhosis: ATP7B, RELB, SEC61A1, TP53
aspiration: DHCR7
  Inspiration of a foreign object into the airway. (Human Phenotype Ontology, HP_0002835)
miotic pupils: NTRK1, POU4F2
  contraction of the pupils (Mammalian Phenotype Ontology, MP_0002003)
caudal rachischisis: PAX3
  congenitial fissure of the vertebral column at the caudal end of the body (Mammalian Phenotype Ontology, MP_0009245)
prolonged metestrus: CBS, CSF2, GNRHR, IL2RG, NR2F2, RORA
  increase in the length of the metestrous phase of the estrous cycle in female animals (Mammalian Phenotype Ontology, MP_0009020)
flat head: APAF1, AXIN1, LMNB1
  the appearance of a flattened surface outline or contour of a normally rounded head of an organism (Mammalian Phenotype Ontology, MP_0012174)
saccharin preference: SLC6A1, UNC79
  subjects demonstrate predilection for saccharine over other offered substance (Mammalian Phenotype Ontology, MP_0002850)
anoxia: ECEL1, HOXA1, MAPK8IP3, TH, XBP1
  absence or almost complete absence of oxygen from inspired gases, in blood or tissues (Mammalian Phenotype Ontology, MP_0002316)
